microRNA set: GO0051899 membrane depolarization
Species: Mus musculus
Database: miEAA, miRWalk GO mature

microRNAs (14):
- mmu-miR-7b-5p
- mmu-miR-324-3p
- mmu-miR-9-5p
- mmu-miR-103-3p
- mmu-miR-340-5p
- mmu-miR-26a-5p
- mmu-miR-107-3p
- mmu-miR-16-5p
- mmu-miR-301b-3p
- mmu-miR-19b-3p
- mmu-miR-425-5p
- mmu-miR-17-5p
- mmu-miR-297a-5p
- mmu-miR-122-5p
